# Hydrolysis Of LPC R-HSA-1483115

Organism: Homo sapiens
Source: Enrichr library Reactome 2022
Set type: genes taking part in a curated pathway
Resource: https://reactome.org/download-data

Genes (9):
GPCPD1, PLA2G15, PLA2G4A, PLA2G4B, PLA2G4C, PLA2G4D, PLA2G4E, PLA2G4F, PLBD1
